Prolinuria
Homo sapiens, DisGeNET, all sources

UMLS: C0268534
Class: Disease or Syndrome

Score 0.1 to 0.3 (6):
- PRODH (proline dehydrogenase 1)
- ALDH4A1 (aldehyde dehydrogenase 4 family member A1)
- OPLAH (5-oxoprolinase, ATP-hydrolysing)
- SLC6A20 (solute carrier family 6 member 20)
- SLC36A2 (solute carrier family 36 member 2)
- SLC6A19 (solute carrier family 6 member 19)
